Organism: Homo sapiens
Source: GenCC gene-disease validity submissions

Genes (1):
- TRIM36 (tripartite motif containing 36): limited (unknown, Labcorp Genetics (formerly Invitae)) PMID:28087737

Disease: anencephaly 1
Identifier: MONDO:0008791
